GO term: peripheral nervous system development
Species: Mus musculus
Database: Gene Ontology annotations
Description: The process whose specific outcome is the progression of the peripheral nervous system over time, from its formation to the mature structure. The peripheral nervous system is one of the two major divisions of the nervous system. Nerves in the PNS connect the central nervous system (CNS) with sensory organs, other organs, muscles, blood vessels and glands.
Identifier: GO:0007422
Parent terms: is a system development; is a animal gross anatomical part developmental process; part of nervous system development
Child terms with annotated genes: establishment of blood-nerve barrier (4); Schwann cell differentiation (52); postganglionic parasympathetic fiber development (2); peripheral nervous system neuron differentiation (12)
Aspect: biological process
Evidence codes: IBA biological aspect of ancestor; IDA direct assay; IEA electronic annotation; IGI genetic interaction; IMP mutant phenotype; ISO sequence orthology; NAS non-traceable author statement

Genes annotated directly (21):
- Adgrb2 (adhesion G protein-coupled receptor B2): acts upstream of or within, IDA PMID:12218411 | involved in, IBA
- Aldh3a2 (aldehyde dehydrogenase family 3, subfamily A2): involved in, IEA; ISO
- Artn (artemin): acts upstream of or within, IMP PMID:12160745 | involved in, IEA
- Cited2 (Cbp/p300-interacting transactivator, with Glu/Asp-rich carboxy-terminal domain, 2): acts upstream of or within, IMP (results in development of dorsal root ganglion) PMID:11694877
- Col6a1 (collagen, type VI, alpha 1): acts upstream of or within, IMP PMID:24277578
- Ednrb (endothelin receptor type B): acts upstream of or within, IMP (results in development of gut) PMID:8582288; IMP (results in development of foregut) PMID:8582288
- Egr3 (early growth response 3): acts upstream of or within, IMP (results in development of skeletal musculature) PMID:15582775
- Erbb2 (erb-b2 receptor tyrosine kinase 2): acts upstream of or within, IMP PMID:9362461 | involved in, ISO; IEA
- Erbb3 (erb-b2 receptor tyrosine kinase 3): acts upstream of or within, IMP PMID:9362461
- Gdnf (glial cell line derived neurotrophic factor): acts upstream of or within, IMP (results in development of gut) PMID:11774071; IMP PMID:15582775
- Heyl (hairy/enhancer-of-split related with YRPW motif-like): involved in, NAS PMID:19631204
- Nf1 (neurofibromin 1): acts upstream of or within, IMP (results in development of dorsal root ganglion) PMID:10419687
- Ngf (nerve growth factor): acts upstream of or within, IMP PMID:14736860
- Nhlh2 (nescient helix loop helix 2): acts upstream of or within positive effect, IMP PMID:19436734
- Nrg1 (neuregulin 1): acts upstream of or within, IMP PMID:7477375; IMP PMID:9362461 | involved in, IBA
- Ntf3 (neurotrophin 3): acts upstream of or within, IMP PMID:12741988; IMP PMID:8630254
- Osm (oncostatin M): acts upstream of or within, IMP (results in development of dorsal root ganglion) PMID:14985435
- Pmp22 (peripheral myelin protein 22): acts upstream of or within, IMP PMID:16436605; IMP PMID:2022965; IMP PMID:22337502
- Slc5a3 (solute carrier family 5 (inositol transporters), member 3): acts upstream of or within, IMP (results in development of peripheral nervous system) PMID:16174787
- Sox10 (SRY (sex determining region Y)-box 10): acts upstream of or within, IGI with Sox8 (results in development of peripheral nervous system) PMID:16790476 | involved in, IBA
- Sox8 (SRY (sex determining region Y)-box 8): acts upstream of or within, IGI with Sox10 (results in development of peripheral nervous system) PMID:16790476 | involved in, IBA

Further genes annotated to more specific terms (60):
Adam22, Adgrg6, Agt, Akt1, Akt2, Arhgef10, Cdk5, Cldn1, Cntnap1, Dag1, Dicer1, Dmd, Egr2, Fa2h, Gpc1, Grb2, Hand2, Hapln2, Hoxd10, Hoxd9, Hras, Ilk, Isl1, Itgb4, Lama2,
Lamb2, Lgi4, Map2k1, Map2k2, Mapk1, Mapk3, Med12, Myoc, Nab1, Nab2, Ncmap, Ndrg1, Nefh, Ntrk2, Ntrk3, Onecut2, Pals1, Pard3, Pi4ka, Plec, Plxna4, Pou3f1, Pou3f2, Pou4f1, Ppp3r1,
Prx, Raf1, Sh3tc2, Sirt2, Ski, Slc25a46, Sod1, Sos1, Tbce, Vcam1
